GO term: metal-dependent deubiquitinase activity
Species: Candidozyma auris
Database: Gene Ontology annotations
Description: An metal-dependent isopeptidase activity that cleaves ubiquitin from a target protein to which it is conjugated.
Identifier: GO:0140492
Synonyms: metal-dependent ubiquitin-like hydrolase activity; metal-dependent ubiquitinyl-like hydrolase activity
Parent terms: is a metallopeptidase activity; is a deubiquitinase activity
Aspect: molecular function
Evidence codes: IEA electronic annotation

Genes annotated directly (2):
- B9J08_003340: enables, IEA
- B9J08_003800: enables, IEA
